Organism: Canis lupus familiaris
Source: Gene Ontology annotations
Aspect: biological process
Evidence codes: ISS sequence or structural similarity

Genes annotated directly (1):
- SOX9 (SRY-box transcription factor 9): involved in, ISS

GO term: otic vesicle formation
The process resulting in the transition of the otic placode into the otic vesicle, a transient embryonic structure formed during development of the vertebrate inner ear.
Identifier: GO:0030916
Synonyms: otocyst biosynthesis; otocyst formation
Parent terms: is a epithelial tube formation; part of otic vesicle morphogenesis
